# H2R.pppa

Organism: Caenorhabditis elegans
Source: Alliance of Genome Resources curated wild-type expression

Anterior daughter cell of H2R.ppp, fuses into postembryonic large hypodermal syncytium hyp7.

Genes expressed here (1):
- lon-3 (Cuticle collagen lon-3): (Nematoda Life Stage, in situ reporter) PMID:12019225

Identifier: WBbt:0004630
Parent terms: is a hyp7 precursor cell
